Organism: Rattus norvegicus
Source: Gene Ontology annotations
Aspect: molecular function
Evidence codes: EXP inferred from experiment; IBA biological aspect of ancestor; IDA direct assay; IEA electronic annotation; ISO sequence orthology

Genes annotated directly (2):
- Pdp1: enables, EXP PMID:15210124; EXP PMID:9651365; IEA; IBA; 1 more
- Pdp2: enables, EXP PMID:14644048; IDA PMID:9651365; IEA; IBA; 1 more

GO term: [pyruvate dehydrogenase (acetyl-transferring)]-phosphatase activity
Catalysis of the reaction: O-phospho-L-seryl-[pyruvate dehydrogenase E1 alpha subunit] + H2O = L-seryl-[pyruvate dehydrogenase E1 alpha subunit] + phosphate.
Identifier: GO:0004741
Synonyms: [pyruvate dehydrogenase (lipoamide)] phosphatase activity; [pyruvate dehydrogenase (lipoamide)] phosphatase, intrinsic catalyst activity; pyruvate dehydrogenase (lipoamide) phosphatase activity
Parent terms: is a protein serine/threonine phosphatase activity
